PSMG1
Homo sapiens, miEAA, miRTarBase mature

microRNAs (37):
- hsa-miR-483-3p
- hsa-miR-1908-5p
- hsa-miR-6804-3p
- hsa-miR-4662a-3p
- hsa-miR-646
- hsa-miR-371b-5p
- hsa-miR-1-3p
- hsa-miR-5093
- hsa-miR-155-5p
- hsa-miR-577
- hsa-miR-4660
- hsa-miR-3622b-5p
- hsa-miR-1233-3p
- hsa-miR-500a-3p
- hsa-miR-373-5p
- hsa-miR-6807-5p
- hsa-miR-133a-3p
- hsa-miR-1225-3p
- hsa-miR-940
- hsa-miR-3613-3p
- hsa-miR-663a
- hsa-miR-7977
- hsa-miR-625-5p
- hsa-miR-6787-5p
- hsa-miR-890
- hsa-miR-4281
- hsa-miR-4286
- hsa-miR-501-3p
- hsa-miR-502-3p
- hsa-miR-6736-3p
- hsa-miR-2278
- hsa-miR-140-3p
- hsa-miR-5692a
- hsa-miR-5690
- hsa-miR-484
- hsa-miR-34c-3p
- hsa-miR-616-5p
